hydroxysteroid
Homo sapiens, Harmonizome dataset GeneRIF Biological Term Annotations

Set type: biological term
Association: gene-biological term associations from literature-supported statements describing functions of genes
Measurement: association by literature curation

Genes (11):
- HSD11B2 (hydroxysteroid 11-beta dehydrogenase 2)
- HSD17B10 (hydroxysteroid 17-beta dehydrogenase 10)
- HSD17B11 (hydroxysteroid 17-beta dehydrogenase 11)
- HSD17B3 (hydroxysteroid 17-beta dehydrogenase 3)
- HSD17B7 (hydroxysteroid 17-beta dehydrogenase 7)
- HSDL1 (hydroxysteroid dehydrogenase like 1)
- INS (insulin)
- KAT2B (lysine acetyltransferase 2B)
- SP1 (Sp1 transcription factor)
- SULT2A1 (sulfotransferase family 2A member 1)
- SULT2B1 (sulfotransferase family 2B member 1)
